Gene list: KEGG_MEDICUS_REFERENCE_INTEGRIN_ALPHADBETA2_SIGNALING
Species: Homo sapiens
Database: MSigDB 2026.2.Hs, KEGG MEDICUS pathways
Description: Pathway Definition from KEGG: (ICAM3,VCAM1,FG,FN1) -> ITGAD+ITGB2 -> (Adaptor,FAK,Src). Integrin alphaDbeta2 signaling. Pathway ID: N01977. Pathway type: Reference. Pathway class: nt06548 Integrin signaling.
Exact source: N01977

Members (26):
- ACTN1 (actinin alpha 1)
- ACTN4 (actinin alpha 4)
- FERMT1 (FERM domain containing kindlin 1)
- FERMT2 (FERM domain containing kindlin 2)
- FERMT3 (FERM domain containing kindlin 3)
- FGA (fibrinogen alpha chain)
- FGB (fibrinogen beta chain)
- FGG (fibrinogen gamma chain)
- FLNA (filamin A)
- FLNB (filamin B)
- FN1 (fibronectin 1)
- ICAM3 (intercellular adhesion molecule 3)
- ITGAD (integrin subunit alpha D)
- ITGB2 (integrin subunit beta 2)
- LIMS1 (LIM zinc finger domain containing 1)
- LIMS2 (LIM zinc finger domain containing 2)
- PARVA (parvin alpha)
- PARVB (parvin beta)
- PARVG (parvin gamma)
- PTK2 (protein tyrosine kinase 2)
- PXN (paxillin)
- SRC (SRC proto-oncogene, non-receptor tyrosine kinase)
- TLN1 (talin 1)
- TLN2 (talin 2)
- VCAM1 (vascular cell adhesion molecule 1)
- VCL (vinculin)
